# vacuolar transport

Organism: Candida albicans SC5314
Source: Gene Ontology annotations
Aspect: biological process
Evidence codes: IBA biological aspect of ancestor; IEA electronic annotation; IMP mutant phenotype; ISS sequence or structural similarity

The directed movement of substances into, out of or within a vacuole.

Genes annotated directly (3):
- VPS34 (phosphatidylinositol 3-kinase): acts upstream of or within, IMP PMID:11223944
- VPS11 (tethering complex subunit): acts upstream of or within, ISS PMID:12796286
- PEP7 (Pep7p): acts upstream of or within, IMP PMID:17005990

Genes annotated directly: acts upstream of or within, IEA (5):
CAALFM_C502830WA, CAALFM_C304260WA, VPS20, VPS24, CTA1

Genes annotated directly: involved in, IBA (5):
- EMP70 (Emp70p)
- CAALFM_C210470CA (uncharacterized protein)
- CAALFM_CR07640CA (uncharacterized protein)
- VMA6
- VPS41 (Vps41p)

Further genes annotated to more specific terms (48):
APE2, APL4, APL5, APM1, APM4, APS3, ATG9, BRO1, BUD7, CAALFM_C111920WA, CAALFM_C200490WA, CAALFM_C206620WA, CAALFM_C402670WA, CAALFM_C402920WA, CAALFM_C405160CA, CAALFM_C600430CA, CAALFM_C602180WA, CAALFM_C700790WA, CAALFM_C703970CA, CAALFM_CR03130WA, CAALFM_CR03960CA, CSU57, GGA2, HSE1, LKH1,
MON2, PEP1, PEP12, RSP5, SEC34, SNF7, UBC13, VAM3, VPS1, VPS15, VPS2, VPS21, VPS22, VPS23, VPS27, VPS28, VPS36, VPS4, VPS52, VPS54, VTI1, YPT52, YPT53

Identifier: GO:0007034
Parent terms: is a intracellular transport
Child terms with annotated genes: protein targeting to vacuole (27); Golgi to vacuole transport (15); endocytosed protein transport to vacuole (1); late endosome to vacuole transport (24)
